Deuterostomia
Mus musculus, miEAA, MirGeneDB node family precursor

microRNAs (3):
- mmu-mir-103-1
- mmu-mir-103-2
- mmu-mir-107
